# autophagy (GO:0006914)

Organism: Rattus norvegicus
Source: miEAA, GO Annotations indirect mature

microRNAs (8):
rno-miR-34a-5p rno-miR-152-3p rno-miR-181a-5p rno-miR-9a-5p rno-miR-29a-3p rno-miR-30a-5p rno-miR-30b-5p rno-miR-30c-5p
